spermatogenic failure 30
Xenopus tropicalis, Alliance of Genome Resources disease annotations

A spermatogenic failure characterized by nonobstructive azoospermia or cryptozoospermia that has material basis in homozygous or compound heterozygous mutation in the TDRD9 gene on chromosome 14q32.33.

Identifier: DOID:0111913
Synonyms: SPGF30; TDRD9-RELATED CONDITION
Parent terms: is a autosomal recessive disease; is a spermatogenic failure
Evidence codes: IEA electronic annotation

Associated genes (1):
- tdrd9 (tudor domain containing 9): implicated via orthology, IEA based on TDRD9 (Hsa)
